Gene set: Hereditary sensory and autonomic neuropathy type 4 ORPHA:642
Species: Homo sapiens
Database: Enrichr library Orphanet Augmented 2021
Set type: genes associated with a disease
Resource: http://www.orphadata.org/

Genes (101):
AC092566, ARHGAP9, BACH2, C11orf21, CARMIL2, CD247, CD3D, CD40LG, CD69, CD7, CD96, CISH, CST7, CTSW, CXorf65, DOK2, EPX, FAM117A, FAM78A, GAB3, GATA1, GFI1, GNG8, GPR174, GRAP2,
GYPB, GYPC, GZMB, GZMM, HBBP1, HBD, HBG1, HBG2, HBZ, HDC, HEMGN, ICOS, IKZF1, IL13, IL18RAP, IL2RB, IL9R, INSRR, ITGA2B, ITM2A, KCNH2, KEL, KIF21B, KIR3DL2, KLF1,
LAG3, LAT, LEF1, LIMD2, MAP4K1, MROH5, MS4A3, MYL4, NARF, NCR3, NKG7, NTRK1, OSM, OTOF, PDCD1, PIM1, PLCB2, PRF1, PRG2, PRKCB, PRKCQ, PRSS57, PTP4A3, PTPN7, RASGRP2,
RHAG, SAMSN1, SEPTIN6, SH2D1A, SH2D2A, SH2D3C, SIGLEC17P, SIGLEC26P, SLFN14, SOD1P3, SPN, SPTA1, STAT5B, TAL1, TKTL1, TMIGD2, TNFRSF4, TRAV22, TRBV27, TRGV4, TSPAN32, TTC24, UBASH3A, USP20, WNT1,
ZAP70
